# pyruvate catabolic process

Organism: Canis lupus familiaris
Source: Gene Ontology annotations
Aspect: biological process
Evidence codes: IEA electronic annotation

The chemical reactions and pathways resulting in the breakdown of pyruvate, 2-oxopropanoate.

Genes annotated directly (3):
- DLAT (dihydrolipoamide S-acetyltransferase): involved in, IEA
- SLC16A3 (solute carrier family 16 member 3): involved in, IEA
- LDHC (lactate dehydrogenase C): involved in, IEA

Further genes annotated to more specific terms (14):
A0A8I3N502, A0A8I3NG07, A0A8I3NLM8, A0A8I3PQX3, A0A8I3PX09, A0A8I3Q8U0, A0A8I3RTH1, A0A8I3S1C9, A0A8I3S5T9, LDHAL6B, LDHB, LOC100684709, LOC490690, LOC609911

Identifier: GO:0042867
Synonyms: pyruvate breakdown; pyruvate catabolism; pyruvate degradation
Parent terms: is a pyruvate metabolic process; is a monocarboxylic acid catabolic process
Child terms with annotated genes: pyruvate fermentation (15)
